NONHSAG035388
Homo sapiens, miEAA, NPInter mature

microRNAs (5):
- hsa-miR-204-3p
- hsa-miR-211-3p
- hsa-miR-212-5p
- hsa-miR-216a-3p
- hsa-miR-3681-3p
